microRNA set: retinol dehydrogenase activity
Species: Homo sapiens
Database: miEAA, miRPathDB GO Molecular function mature

microRNAs (1):
hsa-miR-4799-5p
